# WAY-358033

Organism: Homo sapiens
Source: Probes & Drugs

Targets (5):
- MEN1 (menin 1): biochemical pActivity 4.45
- MAPT (microtubule associated protein tau): biochemical pActivity 5.0
- KMT2A (lysine methyltransferase 2A): biochemical pActivity 4.45
- KEAP1 (kelch like ECH associated protein 1): biochemical pActivity 4.54
- NFE2L2 (NFE2 like bZIP transcription factor 2): biochemical pActivity 4.54
